regulation of cellular protein catabolic process
Homo sapiens, miEAA, miRPathDB GO Biological process mature

microRNAs (18):
hsa-miR-1180-3p, hsa-miR-4700-5p, hsa-miR-615-3p, hsa-miR-21-5p, hsa-miR-92a-3p, hsa-miR-6755-3p, hsa-miR-101-3p, hsa-miR-6789-5p, hsa-miR-6076, hsa-miR-6797-3p, hsa-miR-27a-3p, hsa-miR-144-3p, hsa-miR-484, hsa-miR-505-5p, hsa-miR-183-5p, hsa-miR-331-3p, hsa-miR-155-5p, hsa-miR-4716-3p
